Relations of Homo sapiens VCAM1 in curated interaction databases, through Pathway Commons

VCAM1 interacts with AARS1 (IntAct/BioGRID) [PMID 19738201, 22623428]; ABCE1 (IntAct) [PMID 22623428]; ACAT1 (IntAct/BioGRID) [PMID 19738201, 22623428]; ACO2 (IntAct/BioGRID) [PMID 19738201, 22623428]; ACP1 (IntAct/BioGRID) [PMID 19738201, 22623428]; ACSM3 (IntAct) [PMID 22623428]; ACTB (BioGRID) [PMID 19738201, 23463506]; ACTC1 (IntAct) [PMID 22623428]; ACTN4 (IntAct/BioGRID) [PMID 19738201, 22623428]; ACTR2 (IntAct/BioGRID) [PMID 19738201, 22623428]; ACTR3 (IntAct) [PMID 22623428]; ADAMTSL4 (IntAct) [PMID 22623428]; AFDN (IntAct/BioGRID) [PMID 19738201, 22623428]; AGFG1 (IntAct/BioGRID) [PMID 19738201, 22623428]; AIMP2 (IntAct) [PMID 22623428]; AK2 (IntAct) [PMID 22623428]; AKR7A2 (IntAct) [PMID 22623428]; ALDH18A1 (IntAct) [PMID 22623428]; ALDOA (IntAct/BioGRID) [PMID 19738201, 22623428]; ALYREF (IntAct/BioGRID) [PMID 19738201, 22623428]; ANKHD1 (IntAct) [PMID 22623428]; ANKRD17 (IntAct) [PMID 22623428]; ANP32B (IntAct/BioGRID) [PMID 19738201, 22623428]; ANXA1 (IntAct/BioGRID) [PMID 19738201, 22623428]; ANXA2 (IntAct/BioGRID) [PMID 19738201, 22623428].
VCAM1 interacts with AP2A1 (IntAct/BioGRID) [PMID 19738201, 22623428]; AP2B1 (IntAct/BioGRID) [PMID 19738201, 22623428]; AP2M1 (IntAct/BioGRID) [PMID 19738201, 22623428]; AP2S1 (IntAct/BioGRID) [PMID 19738201, 22623428]; APOA1 (IntAct/BioGRID) [PMID 28514442]; APOE (IntAct) [PMID 22623428]; APRT (IntAct/BioGRID) [PMID 19738201, 22623428]; ARAP1 (IntAct/BioGRID) [PMID 19738201]; ARCN1 (IntAct) [PMID 22623428]; ARF1 (IntAct/BioGRID) [PMID 19738201]; ARF5 (IntAct) [PMID 22623428]; ARL2 (IntAct) [PMID 22623428]; ARPC3 (IntAct/BioGRID) [PMID 19738201, 22623428]; ARPC4 (IntAct) [PMID 22623428]; ASNS (IntAct/BioGRID) [PMID 19738201, 22623428]; ATAD3A (IntAct/BioGRID) [PMID 19738201, 22623428]; ATF1 (BioGRID) [PMID 19738201]; ATP1A3 (BioGRID) [PMID 33961781]; ATP2A1 (BioGRID) [PMID 33961781]; ATP2B3 (BioGRID) [PMID 33961781]; ATP5F1A (IntAct/BioGRID) [PMID 19738201, 22623428]; ATP5F1B (IntAct/BioGRID) [PMID 19738201, 22623428]; ATP5F1C (IntAct/BioGRID) [PMID 19738201, 22623428]; ATP5ME (IntAct/BioGRID) [PMID 19738201, 22623428]; ATP5PO (IntAct/BioGRID) [PMID 19738201, 22623428].
VCAM1 interacts with ATXN2L (IntAct/BioGRID) [PMID 19738201, 22623428]; BAG6 (BioGRID) [PMID 26337389]; BCKDHB (BioGRID) [PMID 33961781]; BCS1L (IntAct/BioGRID) [PMID 28514442, 33961781]; BLVRB (IntAct) [PMID 22623428]; BOLA2 (IntAct/BioGRID) [PMID 19738201, 22623428]; BOLA2B (IntAct/BioGRID) [PMID 19738201, 22623428]; BRCA1 (IntAct) [PMID 29656893]; BUB3 (IntAct/BioGRID) [PMID 19738201, 22623428]; BYSL (IntAct/BioGRID) [PMID 19738201, 22623428]; CACYBP (IntAct/BioGRID) [PMID 19738201, 22623428]; CAD (IntAct) [PMID 22623428]; CAPN1 (IntAct/BioGRID) [PMID 19738201, 22623428]; CAPNS1 (IntAct/BioGRID) [PMID 19738201, 22623428]; CAPRIN1 (IntAct) [PMID 22623428]; CAPZA1 (IntAct/BioGRID) [PMID 19738201, 22623428]; CAPZB (IntAct/BioGRID) [PMID 19738201, 22623428]; CBL (IntAct) [PMID 22623428]; CBX3 (IntAct) [PMID 22623428]; CCAR1 (IntAct) [PMID 22623428]; CCAR2 (IntAct) [PMID 22623428]; CCL17 (BioGRID/HPRD) [PMID 12193695]; CCL22 (BioGRID/HPRD) [PMID 12193695]; CCT2 (IntAct/BioGRID) [PMID 19738201, 22623428]; CCT3 (IntAct/BioGRID) [PMID 19738201, 22623428].
VCAM1 interacts with CCT4 (IntAct/BioGRID) [PMID 19738201, 22623428]; CCT5 (IntAct/BioGRID) [PMID 19738201, 22623428]; CCT6A (IntAct/BioGRID) [PMID 19738201, 22623428]; CCT7 (IntAct/BioGRID) [PMID 19738201, 22623428]; CCT8 (IntAct/BioGRID) [PMID 19738201, 22623428]; CD2AP (IntAct/BioGRID) [PMID 19738201, 22623428]; CDK1 (IntAct/BioGRID) [PMID 19738201, 22623428]; CERS1 (BioGRID) [PMID 33961781]; CFL1 (IntAct/BioGRID) [PMID 19738201, 22623428]; CHCHD3 (IntAct) [PMID 22623428]; CHD4 (IntAct/BioGRID) [PMID 19738201, 22623428]; CHMP2A (IntAct) [PMID 22623428]; CHMP4B (IntAct/BioGRID) [PMID 19738201, 22623428]; CIRBP (IntAct) [PMID 22623428]; CLIC1 (IntAct/BioGRID) [PMID 19738201, 22623428]; CLTA (IntAct/BioGRID) [PMID 19738201, 22623428]; CLTC (IntAct/BioGRID) [PMID 19738201, 22623428]; CNBP (IntAct/BioGRID) [PMID 19738201, 22623428]; CNOT1 (IntAct) [PMID 22623428]; COASY (IntAct) [PMID 22623428]; COPA (IntAct/BioGRID) [PMID 19738201, 22623428]; CORO1C (IntAct/BioGRID) [PMID 19738201, 22623428]; CPSF7 (IntAct/BioGRID) [PMID 19738201, 22623428]; CRKL (IntAct) [PMID 22623428]; CSE1L (IntAct/BioGRID) [PMID 19738201, 22623428].
VCAM1 interacts with CSNK1A1 (IntAct/BioGRID) [PMID 19738201, 22623428]; CSNK1A1L (IntAct) [PMID 19738201]; CSNK2B (IntAct/BioGRID) [PMID 19738201, 22623428]; CTSD (IntAct) [PMID 22623428]; CTSG (HPRD) [PMID 11520773]; CTSH (IntAct) [PMID 22623428]; CYCS (IntAct) [PMID 22623428]; DARS1 (IntAct/BioGRID) [PMID 19738201, 22623428]; DAZAP1 (IntAct/BioGRID) [PMID 19738201, 22623428]; DBN1 (IntAct) [PMID 22623428]; DDAH2 (BioGRID) [PMID 19738201]; DDOST (IntAct) [PMID 22623428]; DDX1 (IntAct/BioGRID) [PMID 19738201, 22623428]; DDX17 (IntAct/BioGRID) [PMID 19738201, 22623428]; DDX18 (IntAct) [PMID 22623428]; DDX21 (IntAct/BioGRID) [PMID 19738201, 22623428]; DDX39B (IntAct/BioGRID) [PMID 19738201, 22623428]; DDX3X (IntAct/BioGRID) [PMID 19738201, 22623428]; DDX42 (IntAct) [PMID 22623428]; DDX5 (IntAct/BioGRID) [PMID 19738201, 22623428]; DDX6 (IntAct/BioGRID) [PMID 19738201, 22623428]; DECR1 (IntAct/BioGRID) [PMID 19738201, 22623428]; DHX15 (IntAct/BioGRID) [PMID 19738201, 22623428]; DHX16 (IntAct) [PMID 22623428]; DHX30 (IntAct) [PMID 22623428].
VCAM1 interacts with DHX9 (BioGRID) [PMID 19738201]; DIAPH1 (IntAct/BioGRID) [PMID 19738201, 22623428]; DIMT1 (IntAct/BioGRID) [PMID 19738201, 22623428]; DNAJC7 (IntAct) [PMID 22623428]; DNM2 (IntAct/BioGRID) [PMID 19738201, 22623428]; DNMT1 (IntAct) [PMID 22623428]; DRG1 (IntAct/BioGRID) [PMID 19738201, 22623428]; DYNC1H1 (IntAct/BioGRID) [PMID 19738201, 22623428]; EBNA1BP2 (IntAct) [PMID 22623428]; EDC4 (IntAct) [PMID 22623428]; EEF1A1 (BioGRID) [PMID 19738201]; EEF1B2 (IntAct/BioGRID) [PMID 19738201, 22623428]; EEF1D (IntAct/BioGRID) [PMID 19738201, 22623428]; EEF1E1 (IntAct) [PMID 22623428]; EEF1G (IntAct/BioGRID) [PMID 19738201, 22623428]; EEF2 (IntAct/BioGRID) [PMID 19738201, 22623428]; EFNB1 (BioGRID) [PMID 33961781]; EFTUD2 (IntAct/BioGRID) [PMID 19738201, 22623428]; EIF2S1 (IntAct/BioGRID) [PMID 19738201, 22623428]; EIF3A (IntAct/BioGRID) [PMID 19738201, 22623428]; EIF3B (IntAct/BioGRID) [PMID 19738201, 22623428]; EIF3C (IntAct) [PMID 22623428]; EIF3D (IntAct/BioGRID) [PMID 19738201, 22623428]; EIF3E (IntAct/BioGRID) [PMID 19738201, 22623428]; EIF3I (IntAct/BioGRID) [PMID 19738201, 22623428].
VCAM1 interacts with EIF3K (IntAct) [PMID 22623428]; EIF3L (IntAct/BioGRID) [PMID 19738201, 22623428]; EIF4A1 (IntAct/BioGRID) [PMID 19738201, 22623428]; EIF4A3 (IntAct/BioGRID) [PMID 19738201, 22623428]; EIF4E (IntAct) [PMID 22623428]; EIF4G1 (IntAct/BioGRID) [PMID 19738201, 22623428]; EIF4G2 (IntAct) [PMID 22623428]; EIF4H (IntAct) [PMID 22623428]; EIF6 (IntAct/BioGRID) [PMID 19738201]; ELANE (HPRD) [PMID 11520773]; ELAVL1 (IntAct/BioGRID) [PMID 19738201, 22623428]; EMD (IntAct/BioGRID) [PMID 19738201, 22623428]; ENO1 (IntAct/BioGRID) [PMID 19738201, 22623428]; EPN1 (IntAct/BioGRID) [PMID 19738201, 22623428]; EPRS1 (IntAct/BioGRID) [PMID 19738201, 22623428]; EPS15 (IntAct/BioGRID) [PMID 19738201, 22623428]; EPS15L1 (IntAct) [PMID 22623428]; ERLIN1 (IntAct) [PMID 22623428]; ESD (IntAct) [PMID 22623428]; ESYT1 (IntAct/BioGRID) [PMID 19738201, 22623428]; ETF1 (IntAct) [PMID 22623428]; EWSR1 (BioGRID) [PMID 19738201]; EZR (BioGRID/HPRD) [PMID 12082081]; FANK1 (IntAct/BioGRID) [PMID 28514442]; FARSB (IntAct/BioGRID) [PMID 19738201, 22623428].
VCAM1 interacts with FASN (IntAct/BioGRID) [PMID 19738201, 22623428]; FBL (IntAct/BioGRID) [PMID 19738201, 22623428]; FERMT3 (IntAct/BioGRID) [PMID 19738201, 22623428]; FKBP4 (IntAct/BioGRID) [PMID 19738201, 22623428]; FLNA (IntAct/BioGRID) [PMID 19738201, 22623428]; FLNB (IntAct/BioGRID) [PMID 19738201, 22623428]; FLNC (IntAct/BioGRID) [PMID 19738201, 22623428]; FLOT1 (IntAct) [PMID 22623428]; FSCN1 (IntAct/BioGRID) [PMID 19738201, 22623428]; FUBP1 (IntAct/BioGRID) [PMID 19738201, 22623428]; FUBP3 (IntAct/BioGRID) [PMID 19738201, 22623428]; FUS (IntAct/BioGRID) [PMID 19738201, 22623428]; G3BP1 (IntAct/BioGRID) [PMID 19738201, 22623428]; GALK1 (IntAct) [PMID 22623428]; GANAB (IntAct) [PMID 22623428]; GAPDH (IntAct/BioGRID) [PMID 19738201, 22623428]; GART (IntAct) [PMID 22623428]; GCN1 (IntAct/BioGRID) [PMID 19738201, 22623428]; GLRX3 (IntAct/BioGRID) [PMID 19738201, 22623428]; GMPS (IntAct/BioGRID) [PMID 19738201, 22623428]; GNAI3 (IntAct) [PMID 22623428]; GNB1 (IntAct/BioGRID) [PMID 19738201, 22623428]; GNB1L (IntAct) [PMID 22623428]; GOLGA7 (IntAct) [PMID 22623428]; GP1BB (IntAct) [PMID 22623428].
VCAM1 interacts with GRB2 (IntAct/BioGRID) [PMID 19738201, 22623428]; GSTK1 (IntAct) [PMID 22623428]; GSTP1 (IntAct/BioGRID) [PMID 19738201, 22623428]; GTF2B (IntAct) [PMID 22623428]; GTPBP4 (IntAct/BioGRID) [PMID 19738201]; H1-10 (IntAct) [PMID 22623428]; H1-3 (BioGRID) [PMID 19738201]; H1-4 (IntAct) [PMID 22623428]; H1-5 (IntAct/BioGRID) [PMID 19738201, 22623428]; H2AC7 (BioGRID) [PMID 19738201]; H2BC11 (IntAct/BioGRID) [PMID 19738201]; H2BC12 (BioGRID) [PMID 19738201]; H2BC13 (IntAct) [PMID 22623428]; H3-4 (IntAct) [PMID 22623428]; H3C13 (BioGRID) [PMID 19738201]; H3C14 (BioGRID) [PMID 19738201]; H3C15 (BioGRID) [PMID 19738201]; H4C1 (IntAct/BioGRID) [PMID 19738201, 22623428]; H4C11 (IntAct/BioGRID) [PMID 19738201, 22623428]; H4C12 (IntAct/BioGRID) [PMID 19738201, 22623428]; H4C13 (IntAct/BioGRID) [PMID 19738201, 22623428]; H4C14 (IntAct/BioGRID) [PMID 19738201, 22623428]; H4C15 (IntAct/BioGRID) [PMID 19738201, 22623428]; H4C16 (IntAct/BioGRID) [PMID 19738201, 22623428]; H4C2 (IntAct/BioGRID) [PMID 19738201, 22623428].
VCAM1 interacts with H4C3 (IntAct/BioGRID) [PMID 19738201, 22623428]; H4C4 (IntAct/BioGRID) [PMID 19738201, 22623428]; H4C5 (IntAct/BioGRID) [PMID 19738201, 22623428]; H4C6 (IntAct/BioGRID) [PMID 19738201, 22623428]; H4C8 (IntAct/BioGRID) [PMID 19738201, 22623428]; H4C9 (IntAct/BioGRID) [PMID 19738201, 22623428]; HADHA (IntAct) [PMID 22623428]; HBA1 (IntAct/BioGRID) [PMID 19738201, 22623428]; HBA2 (IntAct/BioGRID) [PMID 19738201, 22623428]; HBE1 (IntAct/BioGRID) [PMID 19738201, 22623428]; HBG1 (IntAct/BioGRID) [PMID 19738201, 22623428]; HBG2 (IntAct/BioGRID) [PMID 19738201, 22623428]; HBZ (IntAct/BioGRID) [PMID 19738201, 22623428]; HEATR1 (IntAct/BioGRID) [PMID 19738201, 22623428]; HIP1 (IntAct) [PMID 22623428]; HIP1R (IntAct/BioGRID) [PMID 19738201, 22623428]; HK2 (IntAct) [PMID 22623428]; HMGA1 (IntAct) [PMID 22623428]; HMGB1 (IntAct) [PMID 22623428]; HMGB2 (IntAct) [PMID 22623428]; HNRNPA0 (IntAct/BioGRID) [PMID 19738201, 22623428]; HNRNPA1 (IntAct/BioGRID) [PMID 19738201, 22623428]; HNRNPA2B1 (IntAct/BioGRID) [PMID 19738201, 22623428]; HNRNPA3 (IntAct/BioGRID) [PMID 19738201, 22623428]; HNRNPAB (IntAct) [PMID 22623428].
VCAM1 interacts with HNRNPC (IntAct/BioGRID) [PMID 19738201, 22623428]; HNRNPD (IntAct/BioGRID) [PMID 19738201, 22623428]; HNRNPDL (IntAct) [PMID 22623428]; HNRNPF (IntAct/BioGRID) [PMID 19738201, 22623428]; HNRNPH1 (IntAct/BioGRID) [PMID 19738201, 22623428]; HNRNPH3 (IntAct/BioGRID) [PMID 19738201, 22623428]; HNRNPK (IntAct/BioGRID) [PMID 19738201, 22623428]; HNRNPL (IntAct/BioGRID) [PMID 19738201, 22623428]; HNRNPM (IntAct/BioGRID) [PMID 19738201, 22623428]; HNRNPR (IntAct/BioGRID) [PMID 19738201, 22623428]; HNRNPU (IntAct/BioGRID) [PMID 19738201, 22623428]; HP1BP3 (IntAct) [PMID 22623428]; HSD17B10 (IntAct) [PMID 22623428]; HSP90AA1 (IntAct/BioGRID) [PMID 19738201, 22623428]; HSP90AB1 (IntAct/BioGRID) [PMID 19738201, 22623428]; HSPA1A (IntAct/BioGRID) [PMID 19738201, 22623428]; HSPA1B (IntAct/BioGRID) [PMID 19738201, 22623428]; HSPA5 (IntAct) [PMID 22623428]; HSPA7 (BioGRID) [PMID 19738201]; HSPA8 (IntAct/BioGRID) [PMID 19738201, 22623428]; HSPA9 (IntAct/BioGRID) [PMID 19738201, 22623428]; HSPB1 (IntAct/BioGRID) [PMID 19738201, 22623428]; HSPD1 (IntAct/BioGRID) [PMID 19738201, 22623428]; HSPE1 (IntAct/BioGRID) [PMID 19738201, 22623428]; IARS1 (IntAct/BioGRID) [PMID 19738201, 22623428].
VCAM1 interacts with IGF2BP1 (IntAct/BioGRID) [PMID 19738201, 22623428]; IGF2BP2 (IntAct) [PMID 22623428]; IGF2R (IntAct) [PMID 22623428]; IGHG1 (IntAct) [PMID 22623428]; IL13 (HPRD) [PMID 7521694]; ILF2 (IntAct/BioGRID) [PMID 19738201, 22623428]; ILF3 (IntAct/BioGRID) [PMID 19738201, 22623428]; IMMT (IntAct/BioGRID) [PMID 19738201, 22623428]; INPPL1 (IntAct/BioGRID) [PMID 19738201, 22623428]; INTS8 (IntAct/BioGRID) [PMID 28514442]; IPO5 (IntAct/BioGRID) [PMID 19738201, 22623428]; IPO7 (IntAct) [PMID 22623428]; IQGAP1 (IntAct/BioGRID) [PMID 19738201, 22623428]; IST1 (IntAct/BioGRID) [PMID 19738201, 22623428]; ITGA4 (IntAct/BioGRID/HPRD) [PMID 9117345, 19738201, 22623428]; ITGA5 (IntAct) [PMID 22623428]; ITGA9 (HPRD) [PMID 10209034]; ITGAD (BioGRID/HPRD) [PMID 10438935]; ITGB1 (IntAct/BioGRID/HPRD) [PMID 9117345, 10209034, 12097820, 19738201, 22623428]; ITGB7 (HPRD) [PMID 12682249]; ITSN2 (IntAct) [PMID 22623428]; KHSRP (IntAct/BioGRID) [PMID 19738201, 22623428]; KIDINS220 (IntAct) [PMID 22623428]; KIF2C (IntAct) [PMID 22623428]; KPNA2 (IntAct/BioGRID) [PMID 19738201, 22623428].
VCAM1 interacts with KPNB1 (IntAct/BioGRID) [PMID 19738201, 22623428]; KRT1 (IntAct/BioGRID) [PMID 19738201, 22623428]; KRT10 (IntAct/BioGRID) [PMID 19738201, 22623428]; KRT16 (IntAct) [PMID 22623428]; KRT18 (IntAct/BioGRID) [PMID 19738201, 22623428]; KRT19 (IntAct/BioGRID) [PMID 19738201, 22623428]; KRT2 (IntAct/BioGRID) [PMID 19738201, 22623428]; KRT6A (IntAct) [PMID 22623428]; KRT8 (IntAct/BioGRID) [PMID 19738201, 22623428]; KRT9 (IntAct/BioGRID) [PMID 19738201, 22623428]; LARP1 (IntAct) [PMID 22623428]; LARS1 (IntAct/BioGRID) [PMID 19738201, 22623428]; LDHA (IntAct/BioGRID) [PMID 19738201, 22623428]; LDHB (IntAct/BioGRID) [PMID 19738201, 22623428]; LGALS1 (IntAct/BioGRID) [PMID 19738201, 22623428, 33961781]; LMNA (IntAct/BioGRID) [PMID 19738201, 22623428]; LMNB1 (IntAct/BioGRID) [PMID 19738201, 22623428]; LONP1 (IntAct) [PMID 22623428]; LRPPRC (IntAct/BioGRID) [PMID 19738201, 22623428]; LRRC59 (IntAct) [PMID 22623428]; LSM3 (IntAct) [PMID 22623428]; LSM8 (IntAct) [PMID 22623428]; LY6G5B (BioGRID) [PMID 19738201]; LYPLA1 (IntAct/BioGRID) [PMID 19738201, 22623428]; LYPLA2 (IntAct/BioGRID) [PMID 19738201, 22623428].
VCAM1 interacts with MACF1 (IntAct/BioGRID) [PMID 19738201, 22623428]; MACROD1 (IntAct) [PMID 22623428]; MACROH2A1 (IntAct) [PMID 22623428]; MAP4 (IntAct) [PMID 22623428]; MAPK1 (IntAct) [PMID 22623428]; MAPRE1 (IntAct/BioGRID) [PMID 19738201, 22623428]; MARS1 (IntAct/BioGRID) [PMID 19738201, 22623428]; MATR3 (IntAct) [PMID 22623428]; MBNL1 (IntAct/BioGRID) [PMID 19738201, 22623428]; MCM2 (IntAct/BioGRID) [PMID 19738201, 22623428]; MCM3 (IntAct/BioGRID) [PMID 19738201, 22623428]; MCM4 (IntAct/BioGRID) [PMID 19738201, 22623428]; MCM5 (IntAct/BioGRID) [PMID 19738201, 22623428]; MCM6 (IntAct/BioGRID) [PMID 19738201, 22623428]; MCM7 (IntAct/BioGRID) [PMID 19738201, 22623428]; MDH2 (IntAct/BioGRID) [PMID 19738201, 22623428]; MDN1 (IntAct) [PMID 22623428]; MEMO1 (IntAct) [PMID 22623428]; MIF (IntAct/BioGRID) [PMID 19738201, 22623428]; MRPL19 (IntAct) [PMID 22623428]; MRPL43 (IntAct/BioGRID) [PMID 19738201, 22623428]; MRPS23 (IntAct/BioGRID) [PMID 19738201, 22623428]; MRTO4 (IntAct) [PMID 22623428]; MSI2 (IntAct/BioGRID) [PMID 19738201]; MSN (IntAct/BioGRID/HPRD) [PMID 7884872, 12082081, 19738201, 22623428, 23463506].
VCAM1 interacts with MTHFD1 (IntAct/BioGRID) [PMID 19738201, 22623428]; MTREX (IntAct) [PMID 22623428]; MYBBP1A (IntAct) [PMID 22623428]; MYH10 (IntAct/BioGRID) [PMID 19738201, 22623428]; MYH9 (IntAct/BioGRID) [PMID 19738201, 22623428]; MYL1 (BioGRID) [PMID 19738201]; MYL12B (IntAct) [PMID 19738201]; MYL4 (IntAct/BioGRID) [PMID 19738201, 22623428]; MYL6 (IntAct/BioGRID) [PMID 19738201, 22623428]; MYO18A (IntAct) [PMID 22623428]; NAA15 (IntAct/BioGRID) [PMID 19738201, 22623428]; NACA (IntAct) [PMID 22623428]; NAPA (IntAct/BioGRID) [PMID 19738201, 22623428]; NAT10 (IntAct) [PMID 22623428]; NCL (IntAct/BioGRID) [PMID 19738201, 22623428, 23463506]; NDUFA2 (IntAct) [PMID 22623428]; NDUFS1 (IntAct/BioGRID) [PMID 19738201, 22623428]; NDUFS3 (IntAct/BioGRID) [PMID 19738201, 22623428]; NONO (IntAct/BioGRID) [PMID 19738201, 22623428]; NOP56 (IntAct) [PMID 22623428]; NPM1 (IntAct/BioGRID) [PMID 19738201, 22623428]; NQO1 (IntAct) [PMID 22623428]; NSUN2 (IntAct/BioGRID) [PMID 19738201, 22623428]; NTPCR (IntAct/BioGRID) [PMID 19738201, 22623428]; NUDC (IntAct) [PMID 22623428].
VCAM1 interacts with NUDT21 (IntAct/BioGRID) [PMID 19738201, 22623428]; NUP155 (IntAct) [PMID 22623428]; NUP188 (IntAct/BioGRID) [PMID 19738201, 22623428]; NUP205 (IntAct/BioGRID) [PMID 19738201, 22623428]; NUP210 (IntAct) [PMID 22623428]; NUP214 (IntAct) [PMID 22623428]; NUP93 (IntAct/BioGRID) [PMID 19738201, 22623428]; PABPC1 (IntAct/BioGRID) [PMID 19738201, 22623428]; PABPC4 (IntAct) [PMID 22623428]; PAFAH1B3 (IntAct/BioGRID) [PMID 19738201, 22623428]; PAICS (IntAct) [PMID 22623428]; PARP1 (IntAct/BioGRID) [PMID 19738201, 22623428]; PCBP1 (IntAct/BioGRID) [PMID 19738201, 22623428]; PCBP2 (IntAct/BioGRID) [PMID 19738201, 22623428]; PCM1 (IntAct) [PMID 22623428]; PCMT1 (IntAct/BioGRID) [PMID 19738201, 22623428]; PDCD10 (IntAct/BioGRID) [PMID 19738201, 22623428]; PDCD6 (IntAct/BioGRID) [PMID 19738201, 22623428]; PDCD6IP (IntAct/BioGRID) [PMID 19738201, 22623428]; PDE2A (BioGRID) [PMID 33087821]; PDHA1 (IntAct) [PMID 22623428]; PES1 (IntAct) [PMID 22623428]; PFDN2 (IntAct) [PMID 22623428]; PFKL (IntAct) [PMID 22623428]; PFKP (IntAct) [PMID 22623428].
VCAM1 interacts with PFN1 (IntAct/BioGRID) [PMID 19738201, 22623428]; PGAM5 (IntAct) [PMID 22623428]; PHB1 (IntAct/BioGRID) [PMID 19738201, 22623428]; PHB2 (IntAct/BioGRID) [PMID 19738201, 22623428]; PHF5A (IntAct) [PMID 22623428]; PHGDH (IntAct) [PMID 22623428]; PI4KA (IntAct/BioGRID) [PMID 19738201, 22623428]; PICALM (IntAct/BioGRID) [PMID 19738201, 22623428]; PIK3R2 (IntAct/BioGRID) [PMID 19738201, 22623428]; PIN1 (IntAct) [PMID 22623428]; PKM (IntAct) [PMID 22623428]; PLEC (IntAct/BioGRID) [PMID 19738201, 22623428]; PMVK (IntAct) [PMID 22623428]; PNP (IntAct) [PMID 22623428]; PODXL2 (IntAct/BioGRID) [PMID 28514442, 33961781]; PPA1 (IntAct) [PMID 22623428]; PPIA (IntAct/BioGRID) [PMID 19738201, 22623428]; PPIAP22 (BioGRID) [PMID 19738201]; PPID (IntAct) [PMID 22623428]; PPIH (IntAct/BioGRID) [PMID 19738201, 22623428]; PPIL1 (IntAct/BioGRID) [PMID 19738201, 22623428]; PPP1CA (IntAct/BioGRID) [PMID 19738201, 22623428]; PPP1CB (IntAct) [PMID 22623428]; PPP1CC (IntAct) [PMID 22623428]; PPP2CA (IntAct/BioGRID) [PMID 19738201].
VCAM1 interacts with PPP2R1A (IntAct/BioGRID) [PMID 19738201, 22623428]; PPP2R5A (BioGRID) [PMID 19738201]; PPT1 (IntAct) [PMID 22623428]; PRDX1 (IntAct/BioGRID) [PMID 19738201, 22623428]; PRDX2 (IntAct/BioGRID) [PMID 19738201, 22623428]; PRDX3 (IntAct/BioGRID) [PMID 19738201, 22623428]; PRDX6 (IntAct/BioGRID) [PMID 19738201, 22623428]; PRKDC (IntAct/BioGRID) [PMID 19738201, 22623428, 33961781]; PRKN (BioGRID) [PMID 35256949]; PRMT1 (IntAct) [PMID 22623428]; PRMT5 (IntAct/BioGRID) [PMID 19738201, 22623428]; PRPF3 (IntAct) [PMID 22623428]; PRPF8 (IntAct/BioGRID) [PMID 19738201, 22623428]; PRRC2C (IntAct) [PMID 22623428]; PSMA1 (IntAct) [PMID 22623428]; PSMA3 (IntAct/BioGRID) [PMID 19738201, 22623428]; PSMA4 (IntAct) [PMID 22623428]; PSMA5 (IntAct/BioGRID) [PMID 19738201, 22623428]; PSMA6 (IntAct/BioGRID) [PMID 19738201, 22623428]; PSMA7 (IntAct/BioGRID) [PMID 19738201, 22623428]; PSMB1 (IntAct/BioGRID) [PMID 19738201, 22623428]; PSMB2 (IntAct/BioGRID) [PMID 19738201, 22623428]; PSMB6 (IntAct/BioGRID) [PMID 19738201, 22623428]; PSMC5 (IntAct/BioGRID) [PMID 22623428, 26337389]; PSMC6 (IntAct) [PMID 22623428].
VCAM1 interacts with PSMD11 (IntAct/BioGRID) [PMID 19738201, 22623428]; PSMD12 (IntAct) [PMID 22623428]; PSMD13 (IntAct) [PMID 22623428]; PSMD2 (IntAct/BioGRID) [PMID 19738201, 22623428]; PSMD3 (IntAct/BioGRID) [PMID 19738201, 22623428]; PSMD9 (IntAct) [PMID 22623428]; PSME3 (IntAct/BioGRID) [PMID 19738201, 22623428]; PTBP1 (IntAct/BioGRID) [PMID 19738201, 22623428]; PTGES3 (IntAct) [PMID 22623428]; PTPN11 (IntAct/BioGRID) [PMID 19738201, 22623428]; PTPN23 (IntAct) [PMID 22623428]; PTPN4 (BioGRID) [PMID 33961781]; PUM1 (IntAct) [PMID 22623428]; PXN (IntAct) [PMID 19738201]; PYCR1 (IntAct) [PMID 22623428]; PYCR2 (IntAct/BioGRID) [PMID 19738201]; QARS1 (IntAct) [PMID 22623428]; QKI (IntAct) [PMID 22623428]; RAB10 (IntAct) [PMID 22623428]; RAB35 (IntAct) [PMID 22623428]; RAB5C (IntAct/BioGRID) [PMID 19738201, 22623428]; RAC1 (IntAct/BioGRID) [PMID 19738201, 22623428]; RAC2 (IntAct/BioGRID) [PMID 19738201, 22623428]; RACK1 (IntAct/BioGRID) [PMID 19738201, 22623428]; RALY (IntAct/BioGRID) [PMID 19738201, 22623428].
VCAM1 interacts with RAN (IntAct/BioGRID) [PMID 19738201, 22623428]; RANBP1 (IntAct/BioGRID) [PMID 19738201, 22623428]; RAP1B (IntAct/BioGRID) [PMID 19738201, 22623428]; RAP2B (IntAct/BioGRID) [PMID 19738201, 22623428]; RARA (BioGRID) [PMID 19738201]; RARS1 (IntAct/BioGRID) [PMID 19738201, 22623428]; RAVER1 (IntAct/BioGRID) [PMID 19738201, 22623428]; RBM14 (IntAct/BioGRID) [PMID 19738201, 22623428]; RBM3 (IntAct) [PMID 22623428]; RBM4 (IntAct/BioGRID) [PMID 19738201, 22623428]; RBMX (IntAct/BioGRID) [PMID 19738201, 22623428]; RCC1 (IntAct/BioGRID) [PMID 19738201, 22623428]; RCC2 (IntAct) [PMID 22623428]; RFC4 (IntAct) [PMID 22623428]; RPA1 (IntAct) [PMID 22623428]; RPL10 (IntAct/BioGRID) [PMID 19738201, 22623428]; RPL10A (IntAct/BioGRID) [PMID 19738201, 22623428]; RPL11 (IntAct/BioGRID) [PMID 19738201, 22623428]; RPL12 (IntAct/BioGRID) [PMID 19738201, 22623428]; RPL13 (IntAct/BioGRID) [PMID 19738201, 22623428]; RPL13A (IntAct/BioGRID) [PMID 19738201, 22623428]; RPL14 (IntAct/BioGRID) [PMID 19738201, 22623428]; RPL15 (IntAct) [PMID 22623428]; RPL17 (IntAct/BioGRID) [PMID 19738201, 22623428]; RPL18 (IntAct/BioGRID) [PMID 19738201, 22623428].
VCAM1 interacts with RPL18A (IntAct) [PMID 22623428]; RPL19 (IntAct) [PMID 22623428]; RPL21 (IntAct/BioGRID) [PMID 19738201, 22623428]; RPL22 (IntAct/BioGRID) [PMID 19738201, 22623428]; RPL23 (IntAct/BioGRID) [PMID 19738201, 22623428]; RPL23A (IntAct) [PMID 22623428]; RPL24 (IntAct/BioGRID) [PMID 19738201, 22623428]; RPL26 (IntAct/BioGRID) [PMID 19738201, 22623428]; RPL27A (IntAct/BioGRID) [PMID 19738201, 22623428]; RPL28 (IntAct) [PMID 22623428]; RPL3 (IntAct/BioGRID) [PMID 19738201, 22623428]; RPL30 (IntAct/BioGRID) [PMID 19738201, 22623428]; RPL31 (IntAct) [PMID 22623428]; RPL32 (IntAct) [PMID 22623428]; RPL35 (IntAct/BioGRID) [PMID 19738201, 22623428]; RPL36 (IntAct/BioGRID) [PMID 19738201, 22623428]; RPL38 (IntAct/BioGRID) [PMID 19738201, 22623428]; RPL4 (IntAct/BioGRID) [PMID 19738201, 22623428]; RPL5 (IntAct/BioGRID) [PMID 19738201, 22623428]; RPL6 (IntAct) [PMID 22623428]; RPL7 (IntAct/BioGRID) [PMID 19738201, 22623428]; RPL7A (IntAct/BioGRID) [PMID 19738201, 22623428]; RPL8 (IntAct/BioGRID) [PMID 19738201, 22623428]; RPL9 (IntAct/BioGRID) [PMID 19738201, 22623428]; RPL9P7 (IntAct/BioGRID) [PMID 19738201, 22623428].
VCAM1 interacts with RPL9P8 (IntAct/BioGRID) [PMID 19738201, 22623428]; RPLP0 (IntAct/BioGRID) [PMID 19738201, 22623428]; RPN1 (IntAct/BioGRID) [PMID 19738201, 22623428]; RPS10 (IntAct/BioGRID) [PMID 19738201, 22623428]; RPS11 (IntAct/BioGRID) [PMID 19738201, 22623428]; RPS12 (BioGRID) [PMID 19738201]; RPS13 (IntAct/BioGRID) [PMID 19738201, 22623428]; RPS14 (IntAct/BioGRID) [PMID 19738201, 22623428]; RPS15A (IntAct/BioGRID) [PMID 19738201, 22623428]; RPS16 (IntAct/BioGRID) [PMID 19738201, 22623428]; RPS17 (BioGRID) [PMID 19738201]; RPS18 (IntAct/BioGRID) [PMID 19738201, 22623428]; RPS19 (IntAct/BioGRID) [PMID 19738201, 22623428]; RPS2 (IntAct/BioGRID) [PMID 19738201, 22623428]; RPS20 (IntAct/BioGRID) [PMID 19738201, 22623428]; RPS21 (IntAct/BioGRID) [PMID 19738201, 22623428]; RPS23 (IntAct) [PMID 22623428]; RPS24 (IntAct/BioGRID) [PMID 19738201, 22623428]; RPS25 (IntAct/BioGRID) [PMID 19738201, 22623428]; RPS26 (IntAct) [PMID 22623428]; RPS27 (IntAct/BioGRID) [PMID 19738201, 22623428]; RPS27A (BioGRID) [PMID 19738201]; RPS28 (IntAct/BioGRID) [PMID 19738201, 22623428]; RPS3 (IntAct/BioGRID) [PMID 19738201, 22623428]; RPS3A (IntAct/BioGRID) [PMID 19738201, 22623428].
VCAM1 interacts with RPS4X (IntAct/BioGRID) [PMID 19738201, 22623428]; RPS5 (IntAct/BioGRID) [PMID 19738201, 22623428]; RPS6 (IntAct/BioGRID) [PMID 19738201, 22623428]; RPS7 (IntAct/BioGRID) [PMID 19738201, 22623428]; RPS8 (IntAct/BioGRID) [PMID 19738201, 22623428]; RPS9 (IntAct/BioGRID) [PMID 19738201, 22623428]; RPSA (IntAct/BioGRID) [PMID 19738201, 22623428]; RSL1D1 (IntAct) [PMID 22623428]; RUVBL2 (IntAct/BioGRID) [PMID 19738201, 22623428]; S100A7 (IntAct) [PMID 22623428]; S100A8 (IntAct) [PMID 22623428]; SAR1B (IntAct) [PMID 22623428]; SARS1 (IntAct) [PMID 22623428]; SART3 (IntAct) [PMID 22623428]; SCAP (IntAct) [PMID 22623428]; SCRIB (IntAct/BioGRID) [PMID 19738201, 22623428]; SDCBP (IntAct/BioGRID) [PMID 19738201, 22623428]; SDHA (IntAct) [PMID 22623428]; SDHB (IntAct) [PMID 22623428]; SDK2 (BioGRID) [PMID 33961781]; SEC24C (IntAct) [PMID 22623428]; SEC31A (IntAct/BioGRID) [PMID 19738201, 22623428]; SEC61B (BIND/IntAct) [PMID 16015337, 22623428]; SEMA4D (IntAct/BioGRID) [PMID 28514442, 33961781]; SEPTIN11 (IntAct/BioGRID) [PMID 19738201].
VCAM1 interacts with SEPTIN7 (IntAct) [PMID 22623428]; SF1 (IntAct/BioGRID) [PMID 19738201, 22623428]; SF3B3 (IntAct) [PMID 22623428]; SF3B6 (IntAct/BioGRID) [PMID 19738201, 22623428]; SFPQ (IntAct/BioGRID) [PMID 19738201, 22623428]; SLC25A5 (IntAct) [PMID 22623428]; SLC2A1 (IntAct/BioGRID) [PMID 19738201, 22623428]; SLC7A3 (BioGRID) [PMID 33961781]; SLIRP (IntAct) [PMID 22623428]; SMAP2 (BioGRID) [PMID 19738201]; SMARCA4 (IntAct) [PMID 22623428]; SMARCA5 (IntAct) [PMID 22623428]; SMCHD1 (IntAct) [PMID 22623428]; SNAP29 (IntAct/BioGRID) [PMID 19738201]; SND1 (IntAct/BioGRID) [PMID 19738201, 22623428]; SNRNP200 (IntAct/BioGRID) [PMID 19738201, 22623428]; SNRNP70 (IntAct/BioGRID) [PMID 19738201, 22623428]; SNRPA1 (IntAct/BioGRID) [PMID 19738201, 22623428]; SNRPD1 (IntAct/BioGRID) [PMID 19738201, 22623428]; SNRPD2 (IntAct/BioGRID) [PMID 19738201, 22623428]; SNRPD3 (IntAct) [PMID 22623428]; SNRPF (IntAct) [PMID 22623428]; SNU13 (IntAct/BioGRID) [PMID 19738201, 22623428]; SNX3 (IntAct/BioGRID) [PMID 19738201, 22623428]; SPTBN1 (IntAct) [PMID 22623428].
VCAM1 interacts with SRI (IntAct/BioGRID) [PMID 19738201, 22623428]; SRM (IntAct/BioGRID) [PMID 19738201, 22623428]; SRP14 (IntAct) [PMID 22623428]; SRP9 (IntAct) [PMID 22623428]; SRSF1 (IntAct) [PMID 22623428]; SRSF6 (IntAct) [PMID 22623428]; SRSF9 (IntAct/BioGRID) [PMID 19738201, 22623428]; SSRP1 (IntAct/BioGRID) [PMID 19738201, 22623428]; STAT5B (IntAct/BioGRID) [PMID 19738201, 22623428]; STIP1 (IntAct/BioGRID) [PMID 19738201, 22623428]; STMN1 (IntAct/BioGRID) [PMID 19738201, 22623428]; STOM (IntAct/BioGRID) [PMID 19738201, 22623428]; STON2 (IntAct/BioGRID) [PMID 19738201, 22623428]; STRAP (IntAct/BioGRID) [PMID 19738201, 22623428]; SYK (IntAct/BioGRID) [PMID 19738201, 22623428]; SYNCRIP (IntAct/BioGRID) [PMID 19738201, 22623428]; TAGLN2 (IntAct/BioGRID) [PMID 19738201, 22623428]; TALDO1 (IntAct/BioGRID) [PMID 19738201, 22623428]; TARDBP (IntAct/BioGRID) [PMID 19738201, 22623428]; TARS1 (IntAct/BioGRID) [PMID 19738201, 22623428]; TBC1D15 (IntAct) [PMID 22623428]; TCERG1 (IntAct) [PMID 22623428]; TCP1 (IntAct/BioGRID) [PMID 19738201, 22623428]; TFAM (IntAct) [PMID 22623428]; TFRC (IntAct/BioGRID) [PMID 19738201, 22623428].
VCAM1 interacts with THOC2 (IntAct/BioGRID) [PMID 19738201]; TIA1 (IntAct/BioGRID) [PMID 19738201, 22623428]; TIAL1 (IntAct/BioGRID) [PMID 19738201, 22623428]; TLN1 (IntAct/BioGRID) [PMID 19738201, 22623428]; TMPO (IntAct) [PMID 22623428]; TNPO1 (IntAct) [PMID 22623428]; TOMM34 (IntAct/BioGRID) [PMID 19738201, 22623428]; TOP1 (IntAct/BioGRID) [PMID 19738201, 22623428]; TOP2A (IntAct/BioGRID) [PMID 19738201, 22623428]; TPR (IntAct) [PMID 22623428]; TRAP1 (IntAct) [PMID 22623428]; TRAPPC3 (IntAct/BioGRID) [PMID 19738201, 22623428]; TRIM28 (IntAct/BioGRID) [PMID 19738201, 22623428]; TRIM54 (BioGRID) [PMID 31391242]; TRIM65 (BioGRID) [PMID 31310649]; TTC9C (IntAct) [PMID 22623428]; TTLL12 (IntAct) [PMID 22623428]; TUBA1B (BioGRID) [PMID 19738201]; TUBA4A (IntAct/BioGRID) [PMID 28514442, 33961781]; TUBB (IntAct/BioGRID) [PMID 19738201, 22623428]; TUBB4B (IntAct/BioGRID) [PMID 19738201, 22623428]; TUBB6 (IntAct) [PMID 22623428]; TUBB8 (BioGRID) [PMID 33961781]; TUFM (IntAct/BioGRID) [PMID 19738201, 22623428]; TXN (IntAct) [PMID 22623428].
VCAM1 interacts with TYMS (IntAct/BioGRID) [PMID 19738201, 22623428]; U2AF2 (IntAct) [PMID 22623428]; UBAP2L (IntAct/BioGRID) [PMID 19738201, 22623428]; UBB (BioGRID) [PMID 19738201]; UBC (BioGRID) [PMID 19738201]; UBE2M (IntAct/BioGRID) [PMID 19738201, 22623428]; UBE2N (IntAct/BioGRID) [PMID 19738201]; UBE2NL (IntAct) [PMID 22623428]; UBL5 (IntAct) [PMID 22623428]; UBR4 (IntAct/BioGRID) [PMID 19738201, 22623428]; UCK2 (IntAct) [PMID 22623428]; ULBP3 (BioGRID) [PMID 33961781]; UPF1 (IntAct/BioGRID) [PMID 19738201, 22623428]; USP2 (BioGRID) [PMID 26337389]; UTP18 (IntAct) [PMID 22623428]; VAMP8 (IntAct/BioGRID) [PMID 19738201, 22623428]; VAPA (IntAct/BioGRID) [PMID 19738201, 22623428]; VARS1 (IntAct/BioGRID) [PMID 19738201, 22623428]; VASP (IntAct/BioGRID) [PMID 19738201, 22623428]; VCL (IntAct/BioGRID) [PMID 19738201, 22623428]; VCP (IntAct/BioGRID) [PMID 19738201, 22623428, 26337389]; VDAC1 (IntAct/BioGRID) [PMID 19738201, 22623428]; VDAC2 (IntAct/BioGRID) [PMID 19738201, 22623428]; VIM (IntAct/BioGRID) [PMID 19738201, 22623428]; VPS35 (IntAct) [PMID 22623428].
VCAM1 interacts with VTA1 (IntAct/BioGRID) [PMID 19738201, 22623428]; WDFY3 (IntAct/BioGRID) [PMID 28514442]; WDR36 (IntAct) [PMID 22623428]; XPO1 (IntAct/BioGRID) [PMID 19738201, 22623428]; XPO5 (IntAct/BioGRID) [PMID 19738201, 22623428]; XRCC5 (IntAct/BioGRID) [PMID 19738201, 22623428]; XRCC6 (IntAct/BioGRID) [PMID 19738201, 22623428]; YARS1 (IntAct/BioGRID) [PMID 19738201, 22623428]; YBX1 (IntAct) [PMID 22623428]; YES1 (IntAct) [PMID 22623428]; YTHDF2 (IntAct/BioGRID) [PMID 19738201, 22623428]; YWHAB (IntAct/BioGRID) [PMID 19738201, 22623428]; YWHAE (IntAct/BioGRID) [PMID 19738201, 22623428]; YWHAG (IntAct) [PMID 22623428]; YWHAZ (IntAct/BioGRID) [PMID 19738201, 22623428]; ZFAND2B (BioGRID) [PMID 26337389]; ZYX (IntAct/BioGRID) [PMID 19738201, 22623428].
VCAM1 is in a complex with ITGA4 (CORUM) [PMID 10623819]; ITGA9 (CORUM) [PMID 10209034]; ITGB1 (CORUM) [PMID 10209034, 10623819].